Organism: Mus musculus
Source: Alliance of Genome Resources disease annotations
Evidence codes: IEA electronic annotation; TAS traceable author statement

Associated genes (1):
- Fig4 (FIG4 phosphoinositide 5-phosphatase): implicated, TAS PMID:21655088; TAS (Fig4<plt1>) PMID:17572665 | implicated via orthology, IEA based on FIG4 (Dme), FIG4 (Hsa), FIG4 (Sce)

Disease: Charcot-Marie-Tooth disease type 4J
A Charcot-Marie-Tooth disease type 4 that has material basis in compound heterozygous mutations in the FIG4 gene on chromosome 6q21.
Identifier: DOID:0110184
Synonyms: autosomal recessive Charcot-Marie-Tooth disease type 4J; Charcot-Marie-Tooth disease, demyelinating, type 4J; CMT4J
Parent terms: is a Charcot-Marie-Tooth disease type 4; is a autosomal recessive disease
